# HOXC11 (homeobox C11)

Organism: Homo sapiens
Source: ChEA3 tissue library, circulatory
Content: genes co-expressed with the factor in samples of this tissue

Co-expressed genes (300):
HOXA13, GABRA5, GABRQ, SOD2P1, STXBP5L, ST6GALNAC5, HOXD13, AF224669.3, MANBA, RP11-478L17.1, RP11-296O14.2, COL11A1, SLC22A3, TRHDE, PTPRN, SOX1, TENM4, LAMC2, IFNE, PTGES3P5, POU3F2, DLEC1P1, SERPINB7, VGF, CTD-2278B20.1,
RP11-49I11.3, SNAI3, LRP1B, ARSI, RP11-1J11.1, KCNK13, RP11-121C1.1, MTCL3, SCN2A, HOXD10, WBP1LP10, RP11-10G15.4, KRT8P46, CHCHD3P2, SARDH, PITX2, OR4F14P, VAT1L, KRT19P2, CHCHD4P5, ADAMTSL1, ACTG1P18, RP11-170N16.2, SCN9A, P2RX1,
ITM2BP1, KCNG1, CADPS, ITGA4, PABPC4L, RNF128, SNX25, COQ10BP2, PCNAP1, RP11-49I11.2, NALCN, HSPD1P14, RP11-344L13.1, GAMTP2, ANTXR2, RP11-17P16.2, H3P26, AL355480.2, CTD-2110K23.1, HS3ST3A1, RP11-81B10.2, AC004945.1, RP11-541M12.3, SLC24A3, IL21,
RPL7L1P9, NOVA2, BCHE, RBMX2P1, ONECUT2, PHB1P13, DSG2, LRRC37A15P, XYLT1, FCF1P10, ELOBP3, ADAM19, EGFEM1P, NEO1, SHC3, RP11-299A16.1, HOXC12, XRCC4, ABTB3, PRDX3P4, XYLT2, LSM1P1, RP11-491H9.3, SNRPCP4, TTC39CP1,
PTK7, FIBCD1, NOTCH2, BEND3P3, AC124312.1, GALNT18, RPL7AP61, ADAMTS16, SLC22A13, SLC9A7, MOCOS, BRINP3, RP11-27G13.4, RP11-401F2.2, CTD-2269E23.4, AC007312.3, RP11-956A19.1, RP11-208G20.3, IFNA1, RP11-402L5.2, RP11-435I3.1, ZNF69, CTC-830E23.1, HTR7, KRTAP19-8,
BLID, KCNMA1, RPL23AP33, CLTCL1, SLC12A8, RGS21, STRA6, ZNF877P, RPL5P16, RP11-231C14.5, AC010740.1, DEFB106B, RP11-10L12.1, RPL12P20, SMG1P6, DSE, COL12A1, GALNT12, CDK15, ADAMTS20, RP11-235P11.1, RP3-403A15.5, AC008173.1, LRP11, NTN3,
RBPMS2P1, RP11-56L13.4, RP11-720N19.1, KIF26B, AL031601.5, NPTXR, PKP1, YTHDF1P1, RP11-613M10.8, UVSSA, ASIC5, OR4A19P, KY, WDR86, FAT1, AC171558.3, RP5-865E18.2, RPL5P2, CHSY3, RP11-510P12.1, TGFBR1, STPG4, RP11-815D16.1, RPS29P26, PHKA1,
POU3F3, ANO4, PRICKLE2, KLHDC7B, TAS2R50, LRFN5, VPS50, RP11-545M17.2, RP11-100E13.3, SLC25A39P1, RP11-750I4.2, OSTN, MAGEL2, UBA6, RP11-366M4.8, SLFNL1, YBX1P8, CSPG4, PRNP, DGKI, FRMD6, NBPF10, ENTPD4, NTS, RP11-180P8.5,
CDHR5, KCTD16, SMYD3, RP11-465I4.3, RP11-176H8.1, EDEM3, RP11-588D3.1, GLS, KNDC1, CTB-20D2.1, RFX8, RP11-792A8.3, RP11-180P8.4, SLC35D1, LMBRD2, RP11-357J22.1, CAMK2A, ZNF805, UBE2CP1, P4HA1, EMC1, EPG5, DSC3, AC067940.1, SP8,
USP17L15, GPC6, NBEA, RP11-10L12.2, P4HA3, MESTP3, HMGB4, RP11-815I22.1, MLEC, MME, CTD-2375G15.1, RP11-98E6.1, NBPF26, RP11-5N19.3, TBC1D19, RP11-486G15.1, MYRF, ABCC4, RTN1, RP11-72K17.2, RP11-809N8.6, TPST1, CLCN5, TMEM200A, RP11-1053O12.1,
FLRT3, PANX1, ANOS1, TENT5A, CTHRC1, RP11-1H8.1, SYDE2, HPS3, GNRHR, SLC7A5P2, SSTR1, ICAM5, CAMK1G, GTF3AP1, AC016909.2, COL7A1, KCTD10P1, NXPE2P1, ENPP7P5, ELP1, RGPD2, IFT74, KCNV2, RP11-486B10.4, LIMCH1,
RTL1, FKBP1AP2, ENSAP3, THUMPD3P1, ZSCAN23, KLHL36, IGF2R, OGFRL1, CD82, ENPP7P10, RPS20P20, RP11-665C14.1, RPS12P10, NRIP1, VCAN, RP11-10E6.1, AC096949.1, ANKRD30BL, TEX11, RPL23AP36, SLC4A4, NRP2, GOLGA3, LRCH2, RP11-359B20.5
